Organism: Homo sapiens
Source: Harmonizome dataset TISSUES Text-mining Tissue Protein Expression Evidence Scores
Set type: tissue
Association: protein-tissue associations from automated text-mining of biomedical literature
Measurement: association by text-mining

Genes (135):
- NDC1 (NDC1 transmembrane nucleoporin)
- COX6CP4 (cytochrome c oxidase subunit 6C pseudogene 4)
- ARHGAP21 (Rho GTPase activating protein 21)
- MT-ATP8 (mitochondrially encoded ATP synthase 8)
- PPAN (peter pan homolog)
- FAM20C (FAM20C golgi associated secretory pathway kinase)
- PPP1R17 (protein phosphatase 1 regulatory subunit 17)
- RPS14 (ribosomal protein S14)
- TMBIM6 (transmembrane BAX inhibitor motif containing 6)
- PITX1 (paired like homeodomain 1)
- PTGS1 (prostaglandin-endoperoxide synthase 1)
- RPS3 (ribosomal protein S3)
- LCOR (ligand dependent nuclear receptor corepressor)
- MYB (MYB proto-oncogene, transcription factor)
- UQCRQ (ubiquinol-cytochrome c reductase complex III subunit VII)
- MTR (5-methyltetrahydrofolate-homocysteine methyltransferase)
- UQCR10 (ubiquinol-cytochrome c reductase, complex III subunit X)
- COBL (cordon-bleu WH2 repeat protein)
- RPS11 (ribosomal protein S11)
- ATL3 (atlastin GTPase 3)
- THUMPD2 (THUMP domain 2 tRNA and snRNA guanosine methyltransferase)
- CBLIF (cobalamin binding intrinsic factor)
- UAP1 (UDP-N-acetylglucosamine pyrophosphorylase 1)
- UQCRB (ubiquinol-cytochrome c reductase binding protein)
- MATK (megakaryocyte-associated tyrosine kinase)
- XYLB (xylulokinase)
- RPL5 (ribosomal protein L5)
- PHF19 (PHD finger protein 19)
- COX15 (cytochrome c oxidase assembly factor COX15)
- RPS5 (ribosomal protein S5)
- TRDN (triadin)
- UQCRC2 (ubiquinol-cytochrome c reductase core protein 2)
- C8A (complement C8 alpha chain)
- RPS10 (ribosomal protein S10)
- A1BG (alpha-1-B glycoprotein)
- MN1 (MN1 proto-oncogene, transcriptional regulator)
- GJB3 (gap junction protein beta 3)
- KIR2DL3 (killer cell immunoglobulin like receptor, two Ig domains and long cytoplasmic tail 3)
- ELF2 (E74 like ETS transcription factor 2)
- WIPF3 (WAS/WASL interacting protein family member 3)
- KIR2DL1 (killer cell immunoglobulin like receptor, two Ig domains and long cytoplasmic tail 1)
- CBL (Cbl proto-oncogene)
- KDM5B (lysine demethylase 5B)
- CLEC4D (C-type lectin domain family 4 member D)
- CHURC1 (churchill domain containing 1)
- CYP4F22 (cytochrome P450 family 4 subfamily F member 22)
- EMC3 (ER membrane protein complex subunit 3)
- MANBA (mannosidase beta)
- LAMB1 (laminin subunit beta 1)
- SPEG (striated muscle enriched protein kinase)
- ZDHHC23 (zDHHC palmitoyltransferase 23)
- SNRNP200 (small nuclear ribonucleoprotein U5 subunit 200)
- HUWE1 (HECT, UBA and WWE domain containing E3 ubiquitin protein ligase 1)
- LRCH4 (leucine rich repeats and calponin homology domain containing 4)
- SLC15A4 (solute carrier family 15 member 4)
- SRL (sarcalumenin)
- NRG2 (neuregulin 2)
- NSD2 (nuclear receptor binding SET domain protein 2)
- KLHL17 (kelch like family member 17)
- COPA (coat protein complex I subunit alpha)
- RORB (RAR related orphan receptor B)
- EMILIN1 (elastin microfibril interfacer 1)
- ALDH18A1 (aldehyde dehydrogenase 18 family member A1)
- YJU2B (YJU2 splicing factor homolog B)
- FES (FES proto-oncogene, tyrosine kinase)
- DHPS (deoxyhypusine synthase)
- GYS1 (glycogen synthase 1)
- CARD16 (caspase recruitment domain family member 16)
- GSTM1 (glutathione S-transferase mu 1)
- AACS (acetoacetyl-CoA synthetase)
- ANGPTL6 (angiopoietin like 6)
- DFFB (DNA fragmentation factor subunit beta)
- DNAH8 (dynein axonemal heavy chain 8)
- ACP1 (acid phosphatase 1)
- MACF1 (microtubule actin crosslinking factor 1)
- SLC9A6 (solute carrier family 9 member A6)
- SCAI (suppressor of cancer cell invasion)
- FICD (FIC domain protein adenylyltransferase)
- CAPN1 (calpain 1)
- ALDOC (aldolase, fructose-bisphosphate C)
- LST1 (leukocyte specific transcript 1)
- ALDOB (aldolase, fructose-bisphosphate B)
- MASP2 (MBL associated serine protease 2)
- MASP1 (MBL associated serine protease 1)
- SDHC (succinate dehydrogenase complex subunit C)
- MPG (N-methylpurine DNA glycosylase)
- GBE1 (1,4-alpha-glucan branching enzyme 1)
- AKR1B1 (aldo-keto reductase family 1 member B)
- OCM2 (oncomodulin 2)
- OCM (oncomodulin)
- CKAP2 (cytoskeleton associated protein 2)
- SAA1 (serum amyloid A1)
- ALDOA (aldolase, fructose-bisphosphate A)
- BCO1 (beta-carotene oxygenase 1)
- LGMN (legumain)
- BHMT (betaine--homocysteine S-methyltransferase)
- DCC (DCC netrin 1 receptor)
- ARAF (A-Raf proto-oncogene, serine/threonine kinase)
- LRBA (LPS responsive beige-like anchor protein)
- PTPN13 (protein tyrosine phosphatase non-receptor type 13)
- ADH1A (alcohol dehydrogenase 1A (class I), alpha polypeptide)
- DUSP1 (dual specificity phosphatase 1)
- FYB1 (FYN binding protein 1)
- DDX21 (DExD-box helicase 21)
- TARBP2 (TARBP2 subunit of RISC loading complex)
- PPP3R1 (protein phosphatase 3 regulatory subunit B, alpha)
- GART (phosphoribosylglycinamide formyltransferase, phosphoribosylglycinamide synthetase, phosphoribosylaminoimidazole synthetase)
- BEST1 (bestrophin 1)
- MAT1A (methionine adenosyltransferase 1A)
- AGAP2 (ArfGAP with GTPase domain, ankyrin repeat and PH domain 2)
- ASPH (aspartate beta-hydroxylase)
- PLOD1 (procollagen-lysine,2-oxoglutarate 5-dioxygenase 1)
- RAG1 (recombination activating 1)
- NR4A2 (nuclear receptor subfamily 4 group A member 2)
- AK1 (adenylate kinase 1)
- UBR5 (ubiquitin protein ligase E3 component n-recognin 5)
- CBS (cystathionine beta-synthase)
- ASNS (asparagine synthetase (glutamine-hydrolyzing))
- CAPNS1 (calpain small subunit 1)
- DAND5 (DAN domain BMP antagonist family member 5)
- SUMF2 (sulfatase modifying factor 2)
- TCN2 (transcobalamin 2)
- AK6 (adenylate kinase 6)
- AP1M2 (adaptor related protein complex 1 subunit mu 2)
- PRF1 (perforin 1)
- CSN1S1 (casein alpha s1)
- PRSS21 (serine protease 21)
- PANX1 (pannexin 1)
- AP2M1 (adaptor related protein complex 2 subunit mu 1)
- RPS19 (ribosomal protein S19)
- EFS (embryonal Fyn-associated substrate)
- PDSS1 (decaprenyl diphosphate synthase subunit 1)
- MGAM (maltase-glucoamylase)
- PTMS (parathymosin)
- ACKR5 (atypical chemokine receptor 5)

Gene list: cob
The central axis/core of the ear (distal end of the lateral branch/ear shoot) upon which the kernels (caryopses) are borne. The cob is similar to the central spike of the tassel (male inflorescence) in that it produces multiple rows of paired spikelets (polystichous phyllotaxy). (BRENDA Tissue and Enzyme Source Ontology, BTO_0000266)
